# 4-aminobutyrate transaminase activity (GO:0003867)

Organism: Mus musculus
Source: miEAA, GO Annotations indirect mature

microRNAs (1):
mmu-miR-30e-5p
